# ESX1

Organism: Homo sapiens
Source: Harmonizome dataset JASPAR Predicted Human Transcription Factor Targets 2025
Set type: transcription factor
Association: target gene-transcription factor associations predicted using known transcription factor binding site motifs
Measurement: association by computational motif search

ESX homeobox 1. This gene encodes a dual-function 65 kDa protein that undergoes proteolytic cleavage to produce a 45 kDa N-terminal fragment with a paired-like homeodomain and a 20 kDa C-terminal fragment with a proline-rich domain. The C-terminal fragment localizes to the cytoplasm while the N-terminal fragment localizes exclusively to the nucleus. In contrast to human, the mouse homolog has a novel PN/PF motif in the C-terminus and is paternally imprinted in placental tissue. This gene likely plays a role in placental development and spermatogenesis. [provided by RefSeq, Jan 2010] (NCBI Entrez Gene Database, 80712)

Genes (1667):
AKAP17A, CST8, H3C7, H4C15, OPN1MW3, OMD, EVI5, OR8H2, DDI2, MMP12, PRR23D2, PP2D1, OR2L5, TAAR8, ZFAND2B, ITGA10, ZNF117, ERV3-1, TUSC3, CD200R1, OR4K17, OR4K5, GLMN, OR4Q3, TMEM17,
DOT1L, API5, LIPI, SLC5A12, MEF2C, KIF2B, SLC38A1, PRPSAP2, ZRANB1, COL14A1, OR4K14, CCDC172, RGS1, CD163, YY2, RNASE9, TMPRSS11B, SLCO1B1, GYPE, GYS2, TRIM49D2, OR6C3, SCN3A, PCDHGA10, DLC1,
PFDN4, KLRF1, HTR3E, COPS2, PDK4, SPRYD4, HECA, GPR141, ETFRF1, DNAI7, OR10K1, RFPL4AL1, UBA3, CPA5, DUSP28, FGF12, KIAA0408, IGSF5, OR10K2, SLC25A46, OR8U1, NIPSNAP3A, ASB11, CTR9, OR5L2,
ENTHD1, WDR76, MFAP1, OR4N2, CYP7A1, ELMOD1, FABP2, OR52A1, GABRA1, GABRG1, RNLS, CRB1, TMED7-TICAM2, TRAFD1, HYAL4, OR2L2, TRIM64, CREB5, DMAC1, SLC13A1, ZNF728, SSU72L6, AGR3, CYLC2, FCRLB,
SNX24, CANT1, SCHIP1, HEPACAM2, SCPPPQ1, ZFP37, CENPF, ARHGEF26, LURAP1L, COL28A1, STX19, ABCA10, OR6C6, EIF4EBP2, DEFB112, PCDHGA9, PCDHA6, MAGOHB, CLRN3, IL31RA, OR8G1, ABCA6, KLRC2, VWA2, OR4P4,
H2BC4, SUCNR1, OR4N5, CXCL13, ZMPSTE24, SLC15A5, DTHD1, GOLGA8N, RFPL4A, TRIP4, PCLAF, OR8H3, OR2L13, FNDC7, GMNC, ETNK1, PITRM1, SMARCAD1, MIPEP, CXXC4, GOLGA1, DEFB130A, FAABTP, ZNF519, SRI,
UBN2, SMTN, KLB, OCLN, VPS72, LRRC69, CUBN, PSMA7, OR5T3, OR10A3, CPNE2, ASB4, OR4C6, RBM33-DT, MSR1, OR9K2, ABCB1, TSPAN19, LRRIQ1, OR10AG1, LHX8, DDX60L, MYH1, PM20D2, CHGA,
SOSTDC1, BUB1B-PAK6, FABP9, NME9, PSKH2, TNPO1, ETFBKMT, LRRN3, PRR27, OR4S2, DEFB119, ASB14, CATSPERB, IQCJ, PDE8B, ALG13, XPOT, ADH7, OR8K1, STRADB, EED, ZC3HAV1, NKAPD1, EPYC, DUXB,
CD200R1L, CTAGE8, GTPBP1, CCDC54, MYH15, CR2, ATP12A, FGL1, OR56B2, OR5AR1, ZNF596, GNAO1, SNRPN, SZT2, MED8, TMPRSS11F, OR4L1, AGXT, POSTN, ACSS3, MANEA, GPR21, ICE1, OR52N4, SELENOI,
IFNE, TMPRSS11A, DEFB130B, PMEL, MOCS2, OR5AL1, VLDLR, GRWD1, PCDHB14, PFKM, DCAF8L2, SLC11A2, IGSF23, LIX1, NAPG, OR8J3, S1PR1, ADAM20, GPHRA, FPR1, PTPRC, TRIM48, ZNF417, LACTB2, PCYOX1,
ANO5, KCTD6, TRIM6-TRIM34, OR5M3, RGS18, ARTN, CERKL, IL9, UBE2E3, DEFB105A, RXFP2, AICDA, ABRACL, TRIM51G, OR4N4, SPINT4, PCDHA11, CTSS, FASLG, ADAM28, MYH8, OR51F1, OR4C11, MYH4, DMXL1,
SLC26A3, FKTN, EYS, CFI, RBMXL2, TMEM156, TIPARP, SNCAIP, CCR2, ZPBP, CTLA4, SNX7, CFHR3, DYNC2H1, INPP4A, UTS2, PLXNA4, SWT1, MGAT4C, PIK3C2G, SLCO1B3-SLCO1B7, CCDC38, GNL3, TMEM212, OR5T2,
SLC22A9, MAGEB17, SLC39A12, CACNG8, OR8S1, ZMAT4, MRPL48, RIPOR1, ZBBX, CMKLR2, TRPM8, LRRC70, OR5L1, DLX1, OR4F17, ANKUB1, CDKL4, NDEL1, C6orf89, TSPAN6, LUZP2, TBL1X, FAM240A, RRAGB, OR4K2,
SALL4, OR6Y1, SLCO1B3, SPATA9, FRMPD4, CNTNAP2, IGSF6, SCYL2, CLCN5, OR13G1, KLHL41, RASSF6, DEFB107B, LYG2, TAS2R10, MS4A1, ALG10B, LGALS9C, H4C7, OPN5, HLA-DQB2, ZNF784, UFM1, TMEM225B, FYCO1,
FOXC2, SULT1E1, FAM47E-STBD1, PCDHGA7, PM20D1, MTR, DEFB114, IMMP1L, VANGL2, TRAPPC3L, PCDHGA3, BAZ1A, RRH, GPA33, CRYAB, PEX7, FAM204A, DEFB110, HTN3, PLN, SAYSD1, RNF133, OR2G6, NPVF, PCDHB12,
SIN3A, OR1Q1, TAX1BP1, OR2T10, ANO3, OR4M2B, GRAMD2B, ZNF681, WDCP, LYRM7, TMEM126A, GSTA1, FCER1A, ERMP1, HECTD2, FAM240B, INVS, NFATC4, PMF1-BGLAP, EHF, CDC73, IDO2, TRPC1, CASP10, OTOL1,
KRT24, ZFHX4, ZNF670, TM4SF4, NDUFA8, HLA-DMB, GPRC6A, PRKG2, GPR52, BRINP2, OR9G9, GSTA5, CLDN12, KRT23, OR5K2, KRTAP22-2, THADA, MANBAL, GRID2, TCEANC, OOSP1, TYRO3, ZNF124, KRTAP2-2, PRKCH,
ITFG1, GUCY2D, OR5I1, OR10G8, ABCA9, TPBG, IL15, CSNK2A2IP, POLR3B, UGT1A5, TFEC, CRISP2, DLAT, MSRB3, PCDHGB3, CCDC152, DYRK1A, PIH1D2, TSPAN33, OR8I2, BCAP29, CSGALNACT2, KCNJ2, OR7A5, OR7C1,
ERCC1, TMEM176B, SPDYE8, SUGCT, OR6N1, FOLR2, CABLES1, SPTA1, EIF4H, WDR41, HFE, GNG11, KIAA1586, MALRD1, HGD, RSPH4A, OR10R2, PTHLH, KRTAP4-4, DSCAM, ZNF585A, CLEC2D, APOH, PLGLB1, IL5,
HAO1, NECTIN3, TCIM, ESM1, CLDN14, NBPF19, VCX3B, CYTIP, ZCCHC13, OR6C68, SETD1B, DDIAS, RTL8C, PROC, MYPN, PGC, SFTA2, NPIPB11, ATXN7L3B, IQCF1, OR52J3, OR11H7, SLC9A4, SLC2A2, GAR1,
SERTAD4, PREX2, NME5, ZFP30, RARS2, ORC3, C3AR1, CEACAM21, MYRFL, CD1E, CAPZA2, OR4N4C, IL36RN, ZNF292, PAPOLG, OR6C2, EHHADH, XKR9, EMB, TECTB, STRIT1, TAS2R39, NNT, PXDNL, TAS2R9,
LDHB, OR4D10, CRYBG1, ZIM3, FIBIN, OTP, TOX4, COPS3, GLRX2, OR2A14, CXCL8, OR2T33, OR2L8, PCDHB6, GPR15, CEP290, CASP4, NPFFR2, CYLD, TRIM74, TMEM218, PLCL2, ANGPTL3, OSTN, IMPG1,
DORIP1, PCDHGA12, OR4C45, GEMIN8, PHOX2B, XIRP2, CD83, OR2T8, PBOV1, ZNF280A, PPIP5K2, GIN1, TMEM244, SHROOM3, KLHL15, RTTN, VDAC3, RBBP6, TMPRSS15, ACADM, LRIT3, ERMN, GLIS3, PLCL1, SLMAP,
PRAMEF26, PRRG4, OR52N5, CDC14A, ANKRD44, HSFY1, SLAMF7, GYPB, MS4A3, MRPL58, OR4Q2, CYSLTR1, PCDHA3, PLGLB2, COX7A2L, MYH10, MORC1, FCRL5, DCTN3, EYA4, CACYBP, TAS2R3, ROBO2, OR5D18, TUBB6,
CFHR4, TM9SF4, GCNA, HTN1, OTOR, OR4F15, CDK7, MAGT1, OR2A1, TRIM39, CPAMD8, HEY2, HEPH, RADX, RBM27, PRKG1, COQ10B, DEPTOR, CADPS2, GLIPR1L2, TVP23C-CDRT4, H2BN1, OR2J3, SP140, MYO16,
THEMIS, EPHA3, NEUROD1, ARHGEF18, H2BK1, LECT2, TMPRSS4, UGT3A1, JCHAIN, ZNF91, LRRC37A3, AKR1C1, CLVS2, HNRNPA3, OR51B6, MRPL50, BTNL2, NOX5, CXCL10, IL12RB2, PARP15, GRHL2, OR2J2, LGALS3, P2RY12,
PNKD, SERPINI2, AGAP4, ANKRD36, AMBN, TRIML2, ATOH1, TRPC6, ZNF99, SNAI2, ARHGAP24, LYPLAL1, OR14L1, TRIM60, SEC61A1, PCDHB11, COG3, RHAG, TRAK2, RPL11, ARMCX3, ANKEF1, SCML4, DEFB113, OR4C15,
GCM1, PCCB, OR6C74, MROH9, SELENOP, MARVELD2, OR6N2, OR13C5, SAMD9, PCDHGA6, CRIPT, NCK2, PRAMEF14, CLVS1, ALDH8A1, ABHD5, ISCU, FZD2, SSU72L3, SPINK5, COPS5, OR4E2, ARL8B, SMC5, CYP4B1,
NREP, C1QTNF1, TGFBR1, CDH19, SCO1, GRIA1, TAAR9, GJE1, IFNAR1, DUSP12, SAMD9L, CHCHD2, GOLGA8T, GOLGA8H, GOLGA8J, FANCC, CLEC17A, L3MBTL1, CSN1S1, MINDY2, RNASEL, LEKR1, MPV17L, CRYGS, IL38,
SPRY1, TDRKH, UNCX, CLPSL1, CAPN7, HESX1, REPIN1, OR10G7, SERPINC1, FAM216B, TBR1, ILDR2, MAEL, OR2AE1, BRD3OS, DBR1, OR9Q2, ZNF536, GJA8, PTPRQ, OR7C2, OR10G3, GSTA2, FKBP14, OR2L3,
CASP1, COL4A6, COL4A5, AP5M1, APBB1IP, PTP4A1, NDNF, CHD1L, SEMA4B, SLC38A9, CHIC1, KRT222, TTC36, POLM, ELK4, ADAD1, SNX2, CLTC, METTL2B, CTIF, ZNF879, NUBP2, KRTAP21-2, TMPRSS3, BMP10,
FLACC1, RMDN2, FBXO38, AFF1, HSD3B2, SLC22A7, MACC1, BDNF, SLC35G1, ITGAV, SLC24A4, LRRTM3, POLR1B, OR1C1, ZSCAN30, TPX2, RPL4, HDAC1, ACAD10, MTFP1, AGBL5, ZNF664, TUT7, STARD3NL, OR2AP1,
MFN1, MAPRE2, APBB2, PAG1, FCGR1A, ITPRID1, NANS, TRIM13, CCDC116, UGT1A3, CCNG1, PIN4, OR14J1, PCDHA10, OR9I1, PCGF6, GFRA1, NKAPL, APOOL, DNM3, TRPA1, ATP6V0A1, PDE7B, EDA, ARID2,
SLC35F4, RPTN, RAP1B, SEC11C, ANKRD30B, TRIM42, COL4A2, CDC42EP3, POLR3F, SPINK14, GZMH, GPR87, PALMD, THEM4, KLRC1, GALNT17, TMEM209, ALAS2, MS4A4E, ZNF737, UGT1A4, LY86, ZNF674, WASF2, C8B,
BMPER, RNF125, ALMS1, NOX3, GULP1, CLEC7A, FLG2, MPG, TRPS1, TMPRSS11D, S100G, OR2D3, TOR1AIP1, VSIG2, HTR3B, RARS1, CHMP6, GFRAL, CR1, ZNF267, MRNIP, MSL3B, OR5D3, FETUB, PPP1R9B,
GCG, CCNJ, MMP10, BCAS4, NUP133, ADAMTS13, NEO1, GMNN, OR5H6, PRPS1L1, CENPVL1, FTCDNL1, HTR4, RAVER2, CA1, SLC16A9, ERVV-1, PCDH10, OR13A1, RBMX, PRSS56, GLYATL3, ERC2, TNFAIP3, GIMAP2,
SMU1, HMSD, NEBL, CSDC2, MGST1, SLC10A7, FAM221A, CTNNB1, MRPS30, DPP6, REXO2, LDB2, CHURC1-FNTB, PPP1R36, CETN3, LPAR4, CCL15, PTPN22, SGK3, CEPT1, DRAM2, SEZ6, ENAM, SERPINA7, H3C13,
WFDC11, OVCH2, OR8B3, OR2T11, POLR1A, OR5F1, ZNF195, DCD, GLRB, FUNDC2, VHL, SSU72L5, ZBED3, GABRG2, SNX12, ZNF620, ZNF619, AMTN, PRXL2A, DEFB103B, RTCA, SMNDC1, EXOSC2, OR6C65, FMO4,
RB1CC1, SEPTIN14, DSPP, ROCK2, DCTN6, NPAT, LCOR, MYOM2, OR6M1, OSBPL9, MEP1A, VDAC2, CCDC196, ITGA1, PELO, DIRAS3, CCR8, EVI2B, HLA-B, MAB21L2, ZNF677, CD101, ASPN, CCZ1B, DPYD,
OR4K1, MBNL1, FIGN, KRTAP6-2, PBRM1, BEST3, ABCC10, SGF29, TRIM22, SPATA6L, A1CF, DHRS2, CPLX4, OR10A7, SMC4, DEFB103A, SSR3, ARL2BP, CCDC7, ZNF212, ZNF396, G6PC2, TAS2R16, CRY2, AIG1,
GDA, TMLHE, TLR10, ERMARD, DDX46, DYNLT2, PLXNC1, OR5K3, FSTL5, SNTG1, LMO1, GNE, OR2T12, PIGB, OR4F6, GORAB, RHOF, SPRR2E, ALDH1A3, RPS6KB1, TUBD1, DEFB109B, SLITRK5, AGPAT5, INPP1,
POU1F1, CTAGE15, CLK4, GLRA2, SACK1B, RGS21, MARCHF2, OR51M1, DTD1, DLGAP5, WFDC10A, DEFB132, IL33, BLK, GLYAT, DCBLD1, ZCCHC8, PCDHGA5, NOX1, CLRN1, KLHL5, IL13RA2, BOLL, SPINK13, ACMSD,
FOXN3, COBLL1, DCN, ZFP69, CMTR1, OR2J1, MTMR9, SYK, TRIM50, SPATS2L, APOL6, UGT2A2, LMNTD1, FKBP6, FKBP1B, MYOT, COX15, FMO3, VAPB, SLITRK4, BPIFB6, EI24, GIMD1, ATP11C, IQCB1,
NUDCD1, DMAP1, GJA9, CYRIA, STIM1, COMMD5, EPB41L1, RSPH14, SQOR, DEFB126, NUDT19, PI3, INSL5, LSM6, EFCAB3, HINT3, RBBP5, KRTAP2-3, CTNNA3, ZNF705B, ELP4, FANCB, OR6K6, KRTAP15-1, MOSPD2,
RTRAF, LINC02610, CNOT2, VWA8, STXBP3, GRPR, OR2M3, CD2AP, TSPAN13, COL5A2, PPFIBP1, RBL1, LRIF1, TFAP2D, HYDIN, DPPA4, B3GALT5, WDTC1, SLF1, AAR2, GALNT18, IMPG2, SDC2, MACROD2, IL26,
IBSP, ZNF789, NOP56, XPR1, GALNT3, OR1A2, ZEB2, TMPRSS11E, OR6K3, MRPS35, PKD2L2, TRPC7, TMEM272, ZNF892, TRIM51, NDST4, THAP5, PNPLA8, GAREM1, RNASE12, OR51T1, GSPT2, VIM, TOGARAM2, ACY1,
OR1B1, BPIFC, GALNTL6, ZNF2, SLITRK1, FDCSP, ARPP21, AASDHPPT, AP1AR, JHY, CYLC1, PHF3, OR10Z1, KCNJ13, FLAD1, HERC5, MTG1, SEMA6D, FAM47B, RUBCNL, PLAAT4, PTPRZ1, DNAJB4, MRPL47, THSD1,
LPGAT1, DTNA, TRDN, OR1L4, A4GNT, GTF2H2C, PRPF18, TMEM74, DYDC2, RPL37, NUP214, TCHHL1, MGA, TSLIG3B, BROX, MAGED2, ANKS1A, TAF11, ANKAR, PRODH2, ACLY, IFIT5, CCR6, CEP41, EPC2,
PCDHB3, RMDN1, ANKFN1, CPNE3, ZACN, IARS1, PRAMEF12, MPP2, CDK10, CLCA4, SULT1C3, RALGPS2, H3-3A, JAM3, SLC26A2, ASB15, PCDHGB2, PAFAH1B1, GLIPR1L1, USO1, OR5M10, DNAJC3, AKAP1, BMP4, FMN2,
CAPN11, USP43, PRAMEF9, OR8A1, FRG2C, KLRK1, IFT88, CCL18, SGMS2, ZNF770, PNN, TEKT3, PAGE5, PSMC2, TRIM40, UPK1B, SYNM, DNAJC12, FAM153A, GABRR2, CACNA1D, MON1B, MIURF, RAB27B, CEP128,
EPGN, PCED1B, FAR1, MPZL3, NAALAD2, RAPGEF3, NR2F2, RFTN2, BCS1L, OR2B2, TCP11X2, ENPP4, TSHZ1, OR9H1, DPH2, AGR2, TRPC5OS, B3GLCT, IL20RB, FAM174B, PARL, KCTD3, SH3YL1, MAGEA8, RFK,
CARD18, ALG14, KRT26, SRD5A3, PSMB1, LRRC19, POLN, OR5D16, JAK2, ZNF708, HAUS3, CD40LG, PLA1A, LIX1L, SRBD1, ZNF480, GBP2, SEMG1, FUT5, NDUFAF5, LBX1, VN1R5, TDRD15, SDCBP, IFNG,
CD163L1, PPIG, OR13D1, JADE3, TRIM23, ZNF445, CNGB3, B3GALT1, PCDHA1, TLCD4, FAM47C, KCNJ16, GNAT3, TAFA4, ITIH2, ACR, YAP1, HMMR, PLEKHG7, NME4, NPIPB8, GPRC5C, KHDRBS2, SRPK2, SCFD1,
SPAST, ZNF816-ZNF321P, NRXN1, ZNF816, GLRX5, KRTAP4-8, MAT2B, CNDP2, TDO2, LRGUK, PHF24, CT55, SCG2, BAG2, MED27, FSIP1, FGB, TLR8, PLRG1, WBP11, TBK1, FZD6, TNNC1, ROS1, TTC12,
SMR3B, KRTAP20-2, SLC9C2, RAB18, TENT2, CAPZA1, RIC8B, CLDN10, IL33R, IL18R1, AP1M1, RALGAPB, HSD17B12, PIK3C3, DPY19L4, SKA3, SMIM19, ARHGEF9, GALNT5, TNFSF15, IFT22, JAGN1, SHOC2, DTWD2, PCDHB4,
HADH, EBAG9, MECP2, IFIT2, ATP23, MLANA, CFAP126, GABRR3, SEMA6A, IFI35, OR8H1, DNAH11, OR52E1, CDY1, CDY2A, FOSB, CREBRF, OR12D2, DNAJC8, IQCJ-SCHIP1, ARL13A, OR4K13, CSTF3, MINDY4B, TECRL,
CSRP3, OR2F1, SPIRE2, OR56B4, KRTAP4-2, SUPT20H, CT83, UFL1, TSACC, ZNF160, FANCD2, TM4SF20, ARL14EPL, DEFB134, CEP164, TMEM52B, GSX2, LEUTX, STAT2, PDE6C, BDH1, HEMK2, UVRAG, NSRP1, ERGIC2,
DYNAP, PAK4, TGM5, PCDHA7, H2AC11, MAPKAPK2, ELMOD2, AGTR2, ALDH1B1, EXOSC10, FABP12, BRPF3, DDR1, PPP3R1, USP20, PTPMT1, KRTAP4-9, LOC100996750, NUP155, TARP, ADPRM, TIA1, OR4D1, SPACA7, STX8,
PLAUR, CFAP52, NFIA, NPM1, SYT4, POU2AF2, BLOC1S1, IL18RAP, MYO7B, STX11, TMC1, OR8B12, SUPT20HL1, KRTAP19-4, PLCB1, PHKA1, NPIPB12, OR5J2, PSKH1, ZC2HC1B, CENPC, PPP2R1A, PDCD6IP, PLAC1, FEZ2,
SUN3, ARHGAP19, TRMU, IL21, TXLNA, PLAT, NHSL2, IGIP, RORA, UPB1, OAS1, IRAG2, IGBP1, RERGL, PRAMEF7, KMO, OR5M11, FABP7, CLEC12A, LRRC37A2, OR11H4, HOXC4, ZNF546, RRN3, SLC22A8,
CFH, BMX, MRPL54, CRISP3, DTX4, TAFA2, ZNF821, MICU2, CATSPERE, DYTN, GORASP2, TMCO5A, DSG1, BNIP3L, SMC6, FGF7, NXPE1, ARL14EP, FOXR2, ENPEP, PRPF38B, CPHXL2, KRTAP19-3, MAGEB10, PEX19,
MIA3, RGPD1, PRKCI, COLEC12, BNIP2, FAM174A, EFCAB5, OR6C76, CNOT12, SULF1, KCNMB3, TSFM, ANKRD34C, TRIM77, LMO2, IGFL2, CD46, BBS12, YJU2B, KL, CFAP65, PPID, RPS27, RAC2, OR52B6,
BARHL1, MYCN, PDCD2, RNF220, KHDC4, OOSP4A, ABCB7, ZNF614, CFAP299, NSD1, RAD51B, FPGT-TNNI3K, ADGRL2, MRPL19, RAB11A, HIF1AN, PLPPR5, KRTAP10-11, KCNJ15, TLX3, SERPINB13, FDXACB1, PGBD2, MAVS, GPR22,
ARHGEF7, RFC3, SENP6, BTN1A1, SLC16A4, FAM43B, ZNF426, KDM1A, TEX46, DESI2, NTS, MALT1, SRSF8, SREK1, LRRC39, GRXCR1, FAM110B, KRTAP13-1, FAM13B, MPHOSPH8, AOC2, MEI4, ZNF3, PIBF1, ZNF18,
NOXRED1, ZNF84, ACSF3, OR13C2, PRAMEF13, NPM2, APPL2, TGFBR2, DTX3L, TAF1A, GASK1B, CNTF, LUM, TMEM207, OR4C16, IQCF5, ATP10B, HPGDS, DNAAF4, HIGD2B, BBS4, F13B, SAMD7, SLC15A2, THAP6,
PDYN, OR2M4, TM7SF3, ZBED6, EXOC4, ZC3H11A, MNAT1, KYAT1, VTI1A, MXD1, CPSF4, ARMC8, TAS2R60, TAC4, NLRP5, CXCL6, RAB14, PPP4R3B, MAPK4, PPM1A, ZNF263, SPHK1, OR5W2, B3GNT6, NDRG1,
CHGB, TMEM106B, DDX56, SLC23A1, AKR1E2, IL13RA1, EPCIP, APOBEC3A_B, MAGED4, CXCL9, DRD3, OR52E4, TARBP2, BABAM2, RPL36, INO80C, ZSCAN5C

Link: https://ncbi.nlm.nih.gov/gene/80712
